# PC(20:3(8Z,11Z,14Z)/18:1(9Z))

Organism: Homo sapiens
Source: Harmonizome dataset HMDB Metabolites of Enzymes
Set type: metabolite
Association: protein-metabolite associations by manual literature curation
Measurement: association by literature curation

Genes (77):
- ABCB4 (ATP binding cassette subfamily B member 4)
- APOA5 (apolipoprotein A5)
- ARFGAP1 (ARF GTPase activating protein 1)
- ATP10A (ATPase phospholipid transporting 10A (putative))
- ATP10B (ATPase phospholipid transporting 10B (putative))
- ATP10D (ATPase phospholipid transporting 10D (putative))
- ATP11A (ATPase phospholipid transporting 11A)
- ATP11B (ATPase phospholipid transporting 11B (putative))
- ATP11C (ATPase phospholipid transporting 11C (ATP11C blood group))
- ATP8A1 (ATPase phospholipid transporting 8A1)
- ATP8A2 (ATPase phospholipid transporting 8A2)
- ATP8B1 (ATPase phospholipid transporting 8B1)
- ATP8B2 (ATPase phospholipid transporting 8B2)
- ATP8B3 (ATPase phospholipid transporting 8B3)
- ATP8B4 (ATPase phospholipid transporting 8B4 (putative))
- ATP9A (ATPase phospholipid transporting 9A)
- BDH1 (3-hydroxybutyrate dehydrogenase 1)
- CEPT1 (choline/ethanolamine phosphotransferase 1)
- CHKA (choline kinase alpha)
- CHPT1 (choline phosphotransferase 1)
- CLC (Charcot-Leyden crystal galectin)
- LCAT (lecithin-cholesterol acyltransferase)
- LPCAT1 (lysophosphatidylcholine acyltransferase 1)
- LPCAT2 (lysophosphatidylcholine acyltransferase 2)
- LPCAT3 (lysophosphatidylcholine acyltransferase 3)
- LRAT (lecithin retinol acyltransferase)
- LYPLA1 (lysophospholipase 1)
- LYPLA2 (lysophospholipase 2)
- MOGAT2 (monoacylglycerol O-acyltransferase 2)
- PCTP (phosphatidylcholine transfer protein)
- PCYT1A (phosphate cytidylyltransferase 1A, choline)
- PCYT1B (phosphate cytidylyltransferase 1B, choline)
- PEBP1 (phosphatidylethanolamine binding protein 1)
- PEBP4 (phosphatidylethanolamine binding protein 4)
- PEMT (phosphatidylethanolamine N-methyltransferase)
- PITPNA (phosphatidylinositol transfer protein alpha)
- PITPNB (phosphatidylinositol transfer protein beta)
- PITPNM1 (phosphatidylinositol transfer protein membrane associated 1)
- PITPNM2 (phosphatidylinositol transfer protein membrane associated 2)
- PITPNM3 (PITPNM family member 3)
- PLA2G10 (phospholipase A2 group X)
- PLA2G12A (phospholipase A2 group XIIA)
- PLA2G12B (phospholipase A2 group XIIB)
- PLA2G15 (phospholipase A2 group XV)
- PLA2G1B (phospholipase A2 group IB)
- PLA2G2A (phospholipase A2 group IIA)
- PLA2G2C (phospholipase A2 group IIC)
- PLA2G2D (phospholipase A2 group IID)
- PLA2G2E (phospholipase A2 group IIE)
- PLA2G2F (phospholipase A2 group IIF)
- PLA2G3 (phospholipase A2 group III)
- PLA2G4A (phospholipase A2 group IVA)
- PLA2G4B (phospholipase A2 group IVB)
- PLA2G4C (phospholipase A2 group IVC)
- PLA2G4D (phospholipase A2 group IVD)
- PLA2G4E (phospholipase A2 group IVE)
- PLA2G4F (phospholipase A2 group IVF)
- PLA2G5 (phospholipase A2 group V)
- PLA2G6 (phospholipase A2 group VI)
- PLB1 (phospholipase B1)
- PLCD3 (phospholipase C delta 3)
- PLD1 (phospholipase D1)
- PLD2 (phospholipase D2)
- PLD3 (phospholipase D family member 3)
- PLD4 (phospholipase D family member 4)
- PLD6 (phospholipase D family member 6)
- PLSCR1 (phospholipid scramblase 1)
- PLSCR2 (phospholipid scramblase 2)
- PLSCR3 (phospholipid scramblase 3)
- PLSCR4 (phospholipid scramblase 4)
- PLSCR5 (phospholipid scramblase family member 5)
- PLTP (phospholipid transfer protein)
- PNPLA6 (patatin like domain 6, lysophospholipase)
- PTDSS1 (phosphatidylserine synthase 1)
- SCGB1A1 (secretoglobin family 1A member 1)
- SGMS1 (sphingomyelin synthase 1)
- SGMS2 (sphingomyelin synthase 2)

Link: http://www.hmdb.ca/metabolites/HMDB08401
